Organism: Mus musculus
Source: Alliance of Genome Resources disease annotations
Evidence codes: IEA electronic annotation; TAS traceable author statement

Associated genes (1):
- Gna11 (guanine nucleotide binding protein, alpha 11): implicated, TAS (Gna11<em1Mman>) PMID:28194446 | implicated via orthology, IEA based on GNA11 (Hsa)

Disease: autosomal dominant hypocalcemia 2
An autosomal dominant hypocalcemia that has material basis in heterozygous mutation in the G protein subunit alpha 11 gene (GNA11) on chromosome 19p13.
Identifier: DOID:0090108
Synonyms: HYPOC2
Parent terms: is a autosomal dominant hypocalcemia
